Organism: Homo sapiens
Source: Probes & Drugs

Targets (6):
- ALDH1A1 (aldehyde dehydrogenase 1 family member A1): biochemical pActivity 4.45
- HPGD (15-hydroxyprostaglandin dehydrogenase): biochemical pActivity 4.65
- IMPA1 (inositol monophosphatase 1): biochemical pActivity 7.8
- LMNA (lamin A/C): biochemical pActivity 4.9
- MAPT (microtubule associated protein tau): biochemical pActivity 5.2
- TSHR (thyroid stimulating hormone receptor): biochemical pActivity 4.7

Compound: PD233034
